Relations of Homo sapiens MED28 in curated interaction databases, through Pathway Commons

MED28 interacts with ABL2 (IntAct/BioGRID) [PMID 16964398]; ACAD11 (BioGRID) [PMID 24981860]; AMD1 (BioGRID) [PMID 33961781]; ARHGEF5 (IntAct/BioGRID) [PMID 16964398]; BRD4 (BioGRID) [PMID 32416067]; BTK (IntAct/BioGRID) [PMID 16964398]; CBY2 (IntAct/BioGRID) [PMID 25416956, 32296183]; CCNC (IntAct/BioGRID/HPRD) [PMID 15175163, 20133760, 24981860, 26186194, 28514442, 33961781 and 1 more]; CCNH (IntAct) [PMID 33707221]; CDK11B (HPRD) [PMID 15175163]; CDK19 (IntAct/BioGRID) [PMID 15175163, 20133760, 23602568, 24981860, 26186194, 28514442 and 2 more]; CDK7 (IntAct) [PMID 33707221]; CDK8 (IntAct/BioGRID/HPRD) [PMID 15175163, 23602568, 24981860, 26186194, 26496610, 28514442 and 3 more]; CDK9 (BioGRID) [PMID 20133760]; DLG4 (IntAct/BioGRID) [PMID 16964398]; ELAVL1 (BioGRID) [PMID 19322201]; ELAVL4 (IntAct) [PMID 32814053]; ERCC2 (IntAct) [PMID 33707221]; ERCC3 (IntAct) [PMID 33707221]; FBXL19 (BioGRID) [PMID 33961781]; FBXW7 (BioGRID) [PMID 23322298, 33961781]; FYN (IntAct/BioGRID/HPRD) [PMID 16899217, 16964398]; GRB2 (IntAct/BioGRID/HPRD) [PMID 15467741, 16899217]; GTF2A1 (IntAct) [PMID 33707221]; GTF2A2 (IntAct) [PMID 33707221].
MED28 interacts with GTF2B (IntAct/BioGRID) [PMID 33707221, 35271311]; GTF2E1 (IntAct) [PMID 33707221]; GTF2E2 (IntAct) [PMID 33707221]; GTF2F1 (IntAct) [PMID 33707221]; GTF2F2 (IntAct) [PMID 33707221]; GTF2H1 (IntAct) [PMID 33707221]; GTF2H2 (IntAct) [PMID 33707221]; GTF2H3 (IntAct) [PMID 33707221]; GTF2H4 (IntAct) [PMID 33707221]; GTF2H5 (IntAct) [PMID 33707221]; HCK (IntAct/BioGRID) [PMID 16964398]; HTT (IntAct) [PMID 32814053]; INSYN1 (BioGRID) [PMID 33961781]; KLHL12 (IntAct/BioGRID/HPRD) [PMID 16189514]; LCK (IntAct/HPRD) [PMID 10656681, 16899217]; MAGEA11 (IntAct/BioGRID/HPRD) [PMID 16189514]; MAGI3 (IntAct/BioGRID) [PMID 16964398]; MED1 (IntAct/BioGRID/HPRD) [PMID 15175163, 15989967, 20133760, 24882805, 24981860, 28514442 and 2 more]; MED10 (IntAct/BioGRID) [PMID 15175163, 20133760, 24882805, 24981860, 33707221, 33961781 and 1 more]; MED11 (IntAct/BioGRID/HPRD) [PMID 15175163, 20133760, 24882805, 24981860, 33707221, 33961781 and 1 more]; MED12 (IntAct/BioGRID/HPRD) [PMID 15175163, 15989967, 20133760, 24981860, 33961781, 35271311]; MED12L (BioGRID) [PMID 24981860, 33961781, 35271311]; MED13 (IntAct/BioGRID/HPRD) [PMID 15175163, 15989967, 20133760, 24981860, 29568061, 33961781 and 1 more]; MED13L (IntAct/BioGRID) [PMID 15175163, 24981860, 33961781, 35271311]; MED14 (IntAct/BioGRID/HPRD) [PMID 15175163, 20133760, 24882805, 24981860, 33707221, 33961781 and 1 more].
MED28 interacts with MED15 (IntAct/BioGRID/HPRD) [PMID 15175163, 20133760, 24882805, 24981860, 33707221, 33961781 and 1 more]; MED16 (IntAct/BioGRID/HPRD) [PMID 15175163, 20133760, 24882805, 24981860, 33707221, 33961781 and 1 more]; MED17 (IntAct/BioGRID/HPRD) [PMID 15175163, 15989967, 20133760, 22939629, 24882805, 24981860 and 3 more]; MED18 (IntAct/BioGRID/HPRD) [PMID 15175163, 20133760, 24882805, 24981860, 28514442, 33707221 and 2 more]; MED19 (IntAct/BioGRID/HPRD) [PMID 15175163, 20133760, 21729782, 24882805, 24981860, 26186194 and 4 more]; MED20 (IntAct/BioGRID/HPRD) [PMID 15175163, 15989967, 20133760, 24882805, 24981860, 25281560 and 3 more]; MED21 (IntAct/BioGRID/HPRD) [PMID 15175163, 15989967, 20133760, 22939629, 24882805, 24981860 and 4 more]; MED22 (IntAct/BioGRID/HPRD) [PMID 15175163, 20133760, 24882805, 24981860, 33707221, 33961781 and 1 more]; MED23 (IntAct/BioGRID/HPRD) [PMID 15175163, 20133760, 24882805, 33707221, 33961781, 35271311]; MED24 (IntAct/BioGRID/HPRD) [PMID 15175163, 20133760, 24882805, 24981860, 33707221, 33961781 and 1 more]; MED25 (IntAct/BioGRID/HPRD) [PMID 15175163, 20133760, 24882805, 33707221, 33961781, 35271311]; MED26 (IntAct/BioGRID/HPRD) [PMID 15175163, 20133760, 21729782, 24882805, 24981860, 33961781 and 1 more]; MED27 (IntAct/BioGRID) [PMID 15175163, 20133760, 24882805, 24981860, 33707221, 33961781 and 1 more]; MED29 (IntAct/BioGRID/HPRD) [PMID 15175163, 20133760, 24882805, 24981860, 33707221, 33961781 and 1 more]; MED30 (IntAct/BioGRID/HPRD) [PMID 11591653, 15175163, 20133760, 24882805, 24981860, 32296183 and 3 more]; MED31 (IntAct/BioGRID/HPRD) [PMID 15175163, 20133760, 24882805, 24981860, 33707221, 33961781 and 1 more]; MED4 (IntAct/BioGRID/HPRD) [PMID 15175163, 20133760, 24882805, 24981860, 25281560, 33707221 and 2 more]; MED6 (IntAct/BioGRID/HPRD) [PMID 15175163, 20133760, 22939629, 24882805, 24981860, 33707221 and 2 more]; MED7 (IntAct/BioGRID/HPRD) [PMID 15175163, 24882805, 24981860, 26186194, 28514442, 33707221 and 2 more]; MED8 (IntAct/BioGRID/HPRD) [PMID 12584197, 15175163, 20133760, 24882805, 24981860, 33707221 and 2 more]; MED9 (IntAct/BioGRID/HPRD) [PMID 14638676, 15175163, 20133760, 24882805, 24981860, 33707221 and 2 more]; MIIP (IntAct/BioGRID) [PMID 32296183]; MNAT1 (IntAct) [PMID 33707221]; MOV10 (BioGRID) [PMID 22658674]; MYZAP (BioGRID) [PMID 24981860, 33961781].
MED28 interacts with NDRG1 (IntAct) [PMID 32814053]; NEBL (IntAct/BioGRID) [PMID 16964398]; NEDD4L (IntAct/BioGRID) [PMID 16964398]; NEDD8-MDP1 (BioGRID) [PMID 33961781]; NF2 (IntAct/BioGRID) [PMID 15467741]; NME2P1 (BioGRID) [PMID 33961781]; NPHP1 (IntAct/BioGRID) [PMID 16964398]; OR2C1 (BioGRID) [PMID 33961781]; OSTF1 (IntAct/BioGRID) [PMID 16964398]; PIK3R1 (IntAct/BioGRID) [PMID 16964398]; PIK3R2 (IntAct/BioGRID) [PMID 16964398]; PLCG2 (IntAct) [PMID 16964398]; POLR2A (IntAct/BioGRID) [PMID 15175163, 20133760, 24981860, 33707221, 33961781, 35271311]; POLR2B (IntAct/BioGRID) [PMID 15175163, 20133760, 24981860, 33707221, 35271311]; POLR2C (IntAct/BioGRID) [PMID 15175163, 24981860, 33707221, 35271311]; POLR2D (IntAct/BioGRID) [PMID 15175163, 24981860, 33707221, 35271311]; POLR2E (IntAct/BioGRID) [PMID 20133760, 24981860, 33707221, 35271311]; POLR2F (IntAct) [PMID 33707221]; POLR2G (IntAct/BioGRID) [PMID 15175163, 24981860, 33707221]; POLR2H (IntAct/BioGRID) [PMID 24981860, 33707221]; POLR2I (IntAct/BioGRID) [PMID 24981860, 33707221]; POLR2J (IntAct/BioGRID) [PMID 15175163, 24981860, 33707221, 33961781]; POLR2K (IntAct/BioGRID) [PMID 24981860, 33707221]; POLR2L (IntAct/BioGRID) [PMID 15175163, 24981860, 33707221]; POLR2M (IntAct/BioGRID) [PMID 24981860, 33961781].
MED28 interacts with PRMT6 (IntAct/BioGRID) [PMID 23455924]; PSTPIP1 (IntAct/BioGRID) [PMID 16964398]; PUF60 (IntAct/BioGRID) [PMID 21516116, 25416956]; RAP1B (BioGRID) [PMID 33961781]; RCOR1 (BioGRID) [PMID 20133760]; RNGTT (BioGRID) [PMID 24981860]; RPAP2 (BioGRID) [PMID 24981860, 33961781]; RPRD2 (BioGRID) [PMID 24981860]; SASH1 (IntAct) [PMID 16964398]; SCAF4 (BioGRID) [PMID 24981860]; SH3PXD2A (IntAct) [PMID 16964398]; SHMT2 (BioGRID) [PMID 22658674]; SNX9 (IntAct/BioGRID) [PMID 16964398]; SRC (IntAct/BioGRID/HPRD) [PMID 16899217, 16964398]; STAM (IntAct/BioGRID) [PMID 16964398]; STX8 (BioGRID) [PMID 33961781]; SUOX (IntAct/BioGRID) [PMID 32296183]; TACC2 (HPRD) [PMID 15175163]; TADA2A (BioGRID) [PMID 20508642]; TBP (IntAct) [PMID 33707221]; TCL1B (IntAct/BioGRID) [PMID 26186194, 28514442, 33961781]; TCP11 (IntAct/BioGRID) [PMID 32296183]; TEC (IntAct/BioGRID) [PMID 16964398]; TRIP4 (BioGRID) [PMID 20133760]; USHBP1 (IntAct/BioGRID/HPRD) [PMID 16189514].
MED28 interacts with WWTR1 (IntAct/BioGRID) [PMID 16964398]; YAP1 (IntAct) [PMID 16964398]; YES1 (IntAct/BioGRID) [PMID 16964398]; ZC3H13 (BioGRID) [PMID 20133760].
MED28 is in a complex with CCNC (CORUM) [PMID 15175163]; CDK19 (CORUM) [PMID 15175163]; CDK8 (CORUM) [PMID 15175163]; MED1 (IntAct/CORUM) [PMID 14681455, 15175163, 35725906]; MED10 (IntAct/CORUM) [PMID 14681455, 15175163, 35725906]; MED11 (IntAct/CORUM) [PMID 14681455, 15175163, 35725906]; MED12 (CORUM) [PMID 15175163]; MED13 (CORUM) [PMID 15175163]; MED13L (CORUM) [PMID 15175163]; MED14 (IntAct/CORUM) [PMID 14681455, 15175163, 35725906]; MED15 (IntAct/CORUM) [PMID 14681455, 15175163, 35725906]; MED16 (IntAct/CORUM) [PMID 14681455, 15175163, 35725906]; MED17 (IntAct/CORUM) [PMID 14681455, 15175163, 35725906]; MED18 (IntAct/CORUM) [PMID 14681455, 15175163, 35725906]; MED19 (IntAct/CORUM) [PMID 14681455, 15175163, 35725906]; MED20 (IntAct/CORUM) [PMID 14681455, 15175163, 35725906]; MED21 (IntAct/CORUM) [PMID 14681455, 15175163, 35725906]; MED22 (IntAct/CORUM) [PMID 14681455, 15175163, 35725906]; MED23 (IntAct/CORUM) [PMID 14681455, 15175163, 35725906]; MED24 (IntAct/CORUM) [PMID 14681455, 15175163, 35725906]; MED25 (IntAct/CORUM) [PMID 14681455, 15175163, 35725906]; MED26 (IntAct/CORUM) [PMID 14681455, 15175163, 35725906]; MED27 (IntAct/CORUM) [PMID 14681455, 15175163, 35725906]; MED29 (IntAct/CORUM) [PMID 14681455, 15175163, 35725906]; MED30 (IntAct/CORUM) [PMID 14681455, 15175163, 35725906].
MED28 is in a complex with MED31 (IntAct/CORUM) [PMID 14681455, 15175163, 35725906]; MED4 (IntAct/CORUM) [PMID 14681455, 15175163, 35725906]; MED6 (IntAct/CORUM) [PMID 14681455, 15175163, 35725906]; MED7 (IntAct/CORUM) [PMID 14681455, 15175163, 35725906]; MED8 (IntAct/CORUM) [PMID 14681455, 15175163, 35725906]; MED9 (IntAct/CORUM) [PMID 14681455, 15175163, 35725906].